# nemaline myopathy 9

Organism: Homo sapiens
Source: Alliance of Genome Resources disease annotations
Evidence codes: IAGP association of genotype and phenotype

A nemaline myopathy characterized by onset in early infancy of muscle weakness with variable severity that has material basis in homozygous or compound heterozygous mutation in the KLHL41 gene on chromosome 2q31.

Associated genes (1):
- KLHL41 (kelch like family member 41): implicated, IAGP

Identifier: DOID:0110929
Synonyms: NEM9
Parent terms: is a autosomal recessive disease; is a nemaline myopathy
